Organism: Drosophila melanogaster
Source: FlyBase phenotype annotations (phenotypic class, or the anatomical structure affected)

Genes whose perturbation gives this phenotype (4):
- ap (apterous): ap<hs.PB> PMID:1524829; ap<P44> PMID:1524829
- Dr (Drop): Dr<Δ68> PMID:9486795
- drl (derailed): drl<R343> PMID:8787750; drl<R300> PMID:8787750
- insc (inscuteable): insc<P8> PMID:7615665

Phenotype: muscle cell of abdominal 6 lateral transverse muscle 1
Any muscle cell (FBbt:00005074) that is part of some abdominal 6 lateral transverse muscle 1 (FBbt:00058705).
Identifier: FBbt:00000901
Synonyms: A6 LT1 cell
Parent terms: is a muscle cell of A1-7 lateral transverse muscle 1; is a abdominal 6 lateral transverse muscle cell; part of abdominal 6 lateral transverse muscle 1
